Organism: Homo sapiens
Source: miEAA, miRTarBase mature

microRNAs (3):
- hsa-miR-99b-5p
- hsa-miR-335-5p
- hsa-miR-92a-3p

microRNA set: TANC2
